# Pappa

Organism: Mus musculus
Source: miEAA, miRTarBase mature

microRNAs (17):
- mmu-miR-3074-2-3p
- mmu-miR-692
- mmu-miR-466m-3p
- mmu-miR-329-3p
- mmu-miR-467f
- mmu-miR-5101
- mmu-miR-712-5p
- mmu-miR-466i-3p
- mmu-miR-743b-3p
- mmu-miR-17-5p
- mmu-miR-362-3p
- mmu-miR-466f-3p
- mmu-miR-377-3p
- mmu-miR-466o-3p
- mmu-miR-190a-5p
- mmu-miR-743a-3p
- mmu-miR-669f-3p
